Organism: Homo sapiens
Source: miEAA, miRTarBase mature

microRNAs (2):
hsa-miR-16-5p, hsa-miR-20a-5p

microRNA set: TDRD3
